# neural crest cell delamination

Organism: Danio rerio
Source: Gene Ontology annotations
Aspect: biological process
Evidence codes: IMP mutant phenotype

The negative regulation of cell adhesion process in which a neural crest cell physically separates from the rest of the neural tube.

Shown not to apply (1):
- pard3ab (par-3 family cell polarity regulator alpha, b): acts upstream of or within, IMP PMID:25130183

Identifier: GO:0036032
Synonyms: neural crest cell emigration; neural crest cell individualization
Parent terms: is a delamination
